microRNA set: AIM2
Species: Homo sapiens
Database: miEAA, miRTarBase mature

microRNAs (1):
- hsa-miR-1-3p
